GO term: negative regulation of supramolecular fiber organization
Species: Sus scrofa
Database: Gene Ontology annotations
Description: Any process that stops, prevents or reduces the frequency, rate or extent of fibril organization.
Identifier: GO:1902904
Parent terms: is a negative regulation of cellular component organization; is a regulation of supramolecular fiber organization
Regulates: negatively regulates supramolecular fiber organization
Child terms with annotated genes: negative regulation of microtubule depolymerization (17); negative regulation of actin filament depolymerization (28); negative regulation of actin filament polymerization (37); negative regulation of microtubule polymerization (7); negative regulation of actin filament bundle assembly (15); negative regulation of actin nucleation (6); negative regulation of sarcomere organization (1); negative regulation of cardiac myofibril assembly (1); negative regulation of amyloid fibril formation (5)
Aspect: biological process
Evidence codes: IEA electronic annotation

Genes annotated directly (1):
- HSPA8 (heat shock protein family A (Hsp70) member 8): involved in, IEA

Further genes annotated to more specific terms (89):
- DNAI3 (dynein axonemal intermediate chain 3)
- DLC1 (DLC1 Rho GTPase activating protein)
- CORO1A (coronin 1A)
- ARHGEF18 (Rho/Rac guanine nucleotide exchange factor 18)
- CAPZA1 (capping actin protein of muscle Z-line subunit alpha 1)
- ATXN7 (ataxin 7)
- SPTBN2 (spectrin beta, non-erythrocytic 2)
- CAPG (capping actin protein, gelsolin like)
- LMOD1 (leiomodin 1)
- CLASP1 (cytoplasmic linker associated protein 1)
- PHLDB2 (pleckstrin homology like domain family B member 2)
- TWF1 (twinfilin actin binding protein 1)
- CLIP3 (CAP-Gly domain containing linker protein 3)
- ARPIN (actin related protein 2/3 complex inhibitor)
- STMN2 (stathmin 2)
- TBCD (tubulin folding cofactor D)
- VILL (villin like)
- TAOK1 (TAO kinase 1)
- TMOD3 (tropomodulin 3)
- CLU (clusterin)
- INPP5J (inositol polyphosphate-5-phosphatase J)
- SSH3 (slingshot protein phosphatase 3)
- TPX2 (TPX2 microtubule nucleation factor)
- CLASP2 (cytoplasmic linker associated protein 2)
- FLII (FLII actin remodeling protein)
- SNCA (synuclein alpha)
- APC2 (APC regulator of WNT signaling pathway 2)
- SCIN (scinderin)
- FRMD4B (FERM domain containing 4B)
- TMOD2 (tropomodulin 2)
- CAPZA3 (capping actin protein of muscle Z-line subunit alpha 3)
- CGNL1 (cingulin like 1)
- HIP1R (huntingtin interacting protein 1 related)
- SMAD4 (SMAD family member 4)
- SPTBN1 (spectrin beta, non-erythrocytic 1)
- ARHGAP28 (Rho GTPase activating protein 28)
- BMERB1 (bMERB domain containing 1)
- MAPT (microtubule associated protein tau)
- CAPZB (capping actin protein of muscle Z-line subunit beta)
- LIMA1 (LIM domain and actin binding 1)
- PFDN2 (prefoldin subunit 2)
- VIL1 (villin 1)
- PIK3R1 (phosphoinositide-3-kinase regulatory subunit 1)
- TWF2 (twinfilin actin binding protein 2)
- ADD1 (adducin 1)
- HDGFL3 (HDGF like 3)
- GAS2L1 (growth arrest specific 2 like 1)
- CIB1 (calcium and integrin binding 1)
- TUBB4A (tubulin beta 4A class IVa)
- ADD2 (adducin 2)
- MAP2 (microtubule associated protein 2)
- RAB40B (RAB40B, member RAS oncogene family)
- TREM2 (triggering receptor expressed on myeloid cells 2)
- CKAP2 (cytoskeleton associated protein 2)
- PAK2 (p21 (RAC1) activated kinase 2)
- SPTB (spectrin beta, erythrocytic)
- ARAP1 (ArfGAP with RhoGAP domain, ankyrin repeat and PH domain 1)
- EPS8 (EGFR pathway substrate 8, signaling adaptor)
- SSH1 (slingshot protein phosphatase 1)
- TMOD1 (tropomodulin 1)
- EML2 (EMAP like 2)
- ARHGEF2 (Rho/Rac guanine nucleotide exchange factor 2)
- APC (APC regulator of WNT signaling pathway)
- TMOD4 (tropomodulin 4)
- KANK2 (KN motif and ankyrin repeat domains 2)
- PLEKHH2 (pleckstrin homology, MyTH4 and FERM domain containing H2)
- LMOD2 (leiomodin 2)
- APOE (apolipoprotein E)
- RHPN2 (rhophilin Rho GTPase binding protein 2)
- MAP4 (microtubule associated protein 4)
- SLIT2 (slit guidance ligand 2)
- KANK1 (KN motif and ankyrin repeat domains 1)
- F11R (F11 receptor)
- SVIL (supervillin)
- WAS (WASP actin nucleation promoting factor)
- KANK3 (KN motif and ankyrin repeat domains 3)
- GMFB (glia maturation factor beta)
- AVIL (advillin)
- WASF2 (WASP family member 2)
- CTNNA2 (catenin alpha 2)
- KANK4 (KN motif and ankyrin repeat domains 4)
- CAPZA2 (capping actin protein of muscle Z-line subunit alpha 2)
- GSN (gelsolin)
- TACSTD2 (tumor associated calcium signal transducer 2)
- SSH2 (slingshot protein phosphatase 2)
- PFDN1 (prefoldin subunit 1)
- RHPN1 (rhophilin Rho GTPase binding protein 1)
- CAV3 (caveolin 3)
- ARFGEF1 (ADP ribosylation factor guanine nucleotide exchange factor 1)
